negative regulation of skeletal muscle acetylcholine-gated channel clustering (GO:1904394)
Homo sapiens, miEAA, GO Annotations indirect mature

microRNAs (69):
hsa-miR-526b-3p, hsa-miR-15b-5p, hsa-miR-497-5p, hsa-miR-106a-5p, hsa-miR-3129-3p, hsa-let-7f-5p, hsa-miR-216a-3p, hsa-miR-520a-3p, hsa-miR-202-3p, hsa-miR-922, hsa-miR-98-5p, hsa-miR-519d-3p, hsa-miR-7852-3p, hsa-miR-576-5p, hsa-let-7e-5p, hsa-miR-27a-3p, hsa-miR-20b-5p, hsa-miR-513c-3p, hsa-miR-4502, hsa-miR-216b-5p, hsa-miR-106b-5p, hsa-miR-4796-3p, hsa-miR-4735-5p, hsa-miR-302b-3p, hsa-miR-520e-3p,
hsa-let-7i-5p, hsa-miR-302c-3p, hsa-miR-302e, hsa-miR-15a-5p, hsa-let-7d-5p, hsa-miR-4639-5p, hsa-miR-4500, hsa-miR-3681-3p, hsa-miR-372-3p, hsa-miR-513a-3p, hsa-miR-3606-3p, hsa-let-7c-5p, hsa-miR-6838-5p, hsa-miR-3675-3p, hsa-miR-138-1-3p, hsa-let-7a-5p, hsa-miR-4263, hsa-miR-195-5p, hsa-miR-3662, hsa-miR-27b-3p, hsa-miR-3609, hsa-let-7g-5p, hsa-miR-373-3p, hsa-miR-548ah-5p, hsa-miR-17-5p,
hsa-miR-302d-3p, hsa-miR-128-3p, hsa-miR-4458, hsa-miR-5700, hsa-miR-520b-3p, hsa-miR-520d-3p, hsa-miR-6730-5p, hsa-miR-4738-3p, hsa-miR-93-5p, hsa-miR-5583-5p, hsa-miR-154-5p, hsa-miR-302a-3p, hsa-miR-16-5p, hsa-miR-520c-3p, hsa-miR-1270, hsa-miR-2278, hsa-miR-20a-5p, hsa-let-7b-5p, hsa-miR-424-5p
